# Epstein-Barr virus infectious disease

Organism: Drosophila melanogaster
Source: Alliance of Genome Resources disease annotations
Evidence codes: IEA electronic annotation

A viral infectious disease that has material basis in Human gammaherpesvirus 4 (Lymphocryptovirus humangamma4).

Associated genes (6):
- btl (breathless): implicated via orthology, IEA based on FGFR2 (Hsa)
- FoxP (Forkhead box P): marker via orthology, IEA based on FOXP3 (Hsa)
- htl (heartless): implicated via orthology, IEA based on FGFR2 (Hsa)
- mys (myospheroid): marker via orthology, IEA based on ITGB2 (Hsa)
- p53 (p53): implicated via orthology, IEA based on TP73 (Hsa)
- Pten (Phosphatase and tensin homolog): implicated via orthology, IEA based on PTEN (Hsa)

Further genes annotated to more specific terms (9):
- Btk (Bruton tyrosine kinase)
- Calr (Calreticulin)
- GstT1 (Glutathione S transferase T1)
- GstT2 (Glutathione S transferase T2)
- GstT3 (Glutathione S transferase T3)
- GstT4 (Glutathione S transferase T4)
- Myc (Myc)
- Ostgamma (Oligosaccharide transferase gamma subunit)
- Sod2 (Superoxide dismutase 2 (Mn))

Identifier: DOID:2938
Synonyms: EBV Infection; EBV Infections; Epstein-Barr virus infection; Epstein-Barr Virus Infections; Human Herpes Virus 4 Infections; Human Herpesvirus 4 Infections
Parent terms: is a Herpesviridae Infections; is a Tumor Virus Infections
Child terms with annotated genes: X-linked immunodeficiency with magnesium defect, Epstein-Barr virus infection, and neoplasia (1); infectious mononucleosis (6); Burkitt lymphoma (3)
